# Homocitrullinuria

Organism: Homo sapiens
Source: Human Phenotype Ontology gene annotations

An increased amount of L-homocitrulline in the urine. L-homocitrulline is an L-lysine derivative that is L-lysine having a carbamoyl group at the N(6)-position. It is found in individuals with urea cycle disorders.

Genes with this phenotype in their diseases (2):
- AASS (aminoadipate-semialdehyde synthase): hyperlysinemia (OMIM:238700, 2/2)
- SLC25A15 (solute carrier family 25 member 15): ornithine translocase deficiency (OMIM:238970, 2/2)

Identifier: HP:0034464
Synonyms: Homocitrulline present in urine
Parent terms: is a Increased urinary non-proteinogenic amino acid level
